Disease: esophageal cancer (part 1 of 3)
Species: Homo sapiens
Database: Rat Genome Database disease ontology annotations
Description: A gastrointestinal system cancer that is located in the esophagus.
Identifier: DOID:5041
Synonyms: esophagus cancer; malignant tumor of esophagus
Parent terms: is a gastrointestinal system cancer; is a Esophageal Neoplasms
Child terms with annotated genes: palmoplantar keratoderma-esophageal carcinoma syndrome (1); esophageal carcinoma (241)
Evidence codes: IAGP association of genotype and phenotype; IDA direct assay; IEP expression pattern; IMP mutant phenotype; ISO sequence orthology

Genes annotated directly (392):
- COL6A3: IAGP from ClinVar PMID:15689448; IAGP from ClinVar PMID:25741868
- PTEN: IEP PMID:27188433 | treatment, IMP PMID:20378992
- CPT1A: IAGP from ClinVar; IAGP from ClinVar PMID:17576681
- POLQ: IAGP from ClinVar; IAGP from ClinVar PMID:25741868
- MED13L: IAGP from ClinVar; IAGP from ClinVar PMID:28492532
- OGDH: IAGP from ClinVar; IAGP from ClinVar PMID:28492532
- NDUFV1 (NADH:ubiquinone oxidoreductase core subunit V1): IAGP from ClinVar PMID:25741868
- GLIS2: IAGP from ClinVar PMID:25741868
- NPRL3: IAGP from ClinVar PMID:25741868
- KIF7: IAGP from ClinVar; IAGP from ClinVar PMID:25741868
- NT5C3A: IAGP from ClinVar; IAGP from ClinVar PMID:25741868
- STRC: IAGP from ClinVar PMID:24033266
- DNAJC13: IAGP from ClinVar; IAGP from ClinVar PMID:25741868
- NDUFS4: IAGP from ClinVar; IAGP from ClinVar PMID:28492532
- OSBPL2: IAGP from ClinVar; IAGP from ClinVar PMID:24033266
- GPD1L: IAGP from ClinVar PMID:25741868
- ZFYVE26: IAGP from ClinVar; IAGP from ClinVar PMID:25741868
- RYR2: IAGP from ClinVar; IAGP from ClinVar PMID:24033266; IAGP from ClinVar PMID:25741868
- GOLIM4: IAGP from ClinVar; IAGP from ClinVar PMID:25741868
- BMPER: IAGP from ClinVar PMID:28492532
- DLD: IAGP from ClinVar PMID:25741868
- BBS2: IAGP from ClinVar; IAGP from ClinVar PMID:25741868
- ZC3H4: IAGP from ClinVar; IAGP from ClinVar PMID:25741868
- NPHS1 (NPHS1 adhesion molecule, nephrin): IAGP from ClinVar PMID:25741868
- NF1: IAGP from ClinVar; IAGP from ClinVar PMID:28492532
- RAD50: IAGP from ClinVar PMID:28492532
- MMP19: IAGP from ClinVar PMID:25741868
- AARS1 (alanyl-tRNA synthetase 1): IAGP from ClinVar PMID:25741868
- DIAPH3: IAGP from ClinVar; IAGP from ClinVar PMID:28492532
- GFM2 (GTP dependent ribosome recycling factor mitochondrial GFM2): IAGP from ClinVar PMID:28492532
- PYROXD1: IAGP from ClinVar; IAGP from ClinVar PMID:25741868
- IL17RC: IAGP from ClinVar; IAGP from ClinVar PMID:25741868
- GAPVD1: IAGP from ClinVar; IAGP from ClinVar PMID:25741868
- GRHL2: IAGP from ClinVar PMID:24033266
- DCTN1: IAGP from ClinVar PMID:19506225
- CTNNA1: IAGP from ClinVar | disease progression, ISO PMID:9863006
- TNXB: IAGP from ClinVar; IAGP from ClinVar PMID:25741868
- HOGA1: IAGP from ClinVar PMID:17576681
- XDH: IAGP from ClinVar; IAGP from ClinVar PMID:25741868
- WRN: IAGP from ClinVar; IAGP from ClinVar PMID:17576681; IAGP from ClinVar PMID:25741868
- RECQL4: IAGP from ClinVar PMID:17576681
- FRAS1: IAGP from ClinVar; IAGP from ClinVar PMID:25741868
- NR3C2: IAGP from ClinVar; IAGP from ClinVar PMID:25741868
- CAST: IAGP from ClinVar; IAGP from ClinVar PMID:25741868
- SBF1 (SET binding factor 1): IAGP from ClinVar; IAGP from ClinVar PMID:28492532
- PTPRC: IAGP from ClinVar PMID:25741868
- CTU2: IAGP from ClinVar; IAGP from ClinVar PMID:28492532
- PIEZO2: IAGP from ClinVar; IAGP from ClinVar PMID:25741868
- PGAP1: IAGP from ClinVar PMID:25741868
- PALB2: IAGP from ClinVar PMID:17200668
- PMS2: IAGP from ClinVar; IAGP from ClinVar PMID:25741868
- P3H2: IAGP from ClinVar PMID:28492532
- CUBN: IAGP from ClinVar; IAGP from ClinVar PMID:25741868
- SOS1: IAGP from ClinVar; IAGP from ClinVar PMID:25741868
- ENO3: IAGP from ClinVar PMID:25267339
- COL4A1: IAGP from ClinVar; IAGP from ClinVar PMID:25741868
- LRP5: IAGP from ClinVar; IAGP from ClinVar PMID:15024691
- ATP2B4: IAGP from ClinVar; IAGP from ClinVar PMID:25741868
- AIP: IAGP from ClinVar PMID:22720333
- EOGT: IAGP from ClinVar; IAGP from ClinVar PMID:25741868
- PCDH15 (protocadherin related 15): IAGP from ClinVar PMID:24033266
- TP53BP2: IAGP from ClinVar; IAGP from ClinVar PMID:28492532
- TRIM28: IAGP from ClinVar PMID:28492532
- WWOX: IAGP from ClinVar; IAGP from ClinVar PMID:24456803; IAGP from ClinVar PMID:25741868
- NUP107: IAGP from ClinVar; IAGP from ClinVar PMID:28492532
- KIDINS220: IAGP from ClinVar PMID:25741868
- SPG11: IAGP from ClinVar; IAGP from ClinVar PMID:19466474
- UBA1: IAGP from ClinVar PMID:25741868
- SELENON: IAGP from ClinVar PMID:12192640
- VPS13A: IAGP from ClinVar; IAGP from ClinVar PMID:25741868; IAGP from ClinVar PMID:28492532
- LYST: IAGP from ClinVar; IAGP from ClinVar PMID:25741868
- CYP24A1: IAGP from ClinVar | ameliorates, IEP PMID:14760115
- CHCHD10: IAGP from ClinVar PMID:25741868
- ATP7A: IAGP from ClinVar PMID:25741868
- CNTN6 (contactin 6): IAGP from ClinVar PMID:25741868
- TBXAS1 (thromboxane A synthase 1): IAGP from ClinVar; IAGP from ClinVar PMID:25741868
- XPC: IAGP from ClinVar; IAGP from ClinVar PMID:18414213
- IFT81: IAGP from ClinVar; IAGP from ClinVar PMID:25741868
- PIGN: IAGP from ClinVar; IAGP from ClinVar PMID:25741868
- TNFRSF1A: IAGP from ClinVar PMID:16635178
- SZT2 (SZT2 subunit of KICSTOR complex): IAGP from ClinVar; IAGP from ClinVar PMID:25741868
- STAT1: IAGP from ClinVar PMID:25741868
- ITGA4: IAGP from ClinVar; IAGP from ClinVar PMID:25741868
- LZTS1: IAGP PMID:10097140
- F12 (coagulation factor XII): IAGP from ClinVar; IAGP from ClinVar PMID:17576681
- TFCP2: IAGP from ClinVar PMID:28492532
- IFT74 (intraflagellar transport 74): IAGP from ClinVar; IAGP from ClinVar PMID:28492532
- NBEA: IAGP from ClinVar; IAGP from ClinVar PMID:25741868
- HPS1: IAGP from ClinVar; IAGP from ClinVar PMID:25741868
- IL1R2: susceptibility, IAGP PMID:31744444
- MYH9: IAGP from ClinVar; IAGP from ClinVar PMID:25741868
- IL1B: treatment, IEP PMID:26603620
- KCNH2: IAGP from ClinVar PMID:25741868
- UNG: IAGP from ClinVar PMID:17576681
- MOCS1 (molybdenum cofactor synthesis 1): IAGP from ClinVar; IAGP from ClinVar PMID:28492532
- FLNC: IAGP from ClinVar PMID:28492532
- TBX1: IAGP from ClinVar; IAGP from ClinVar PMID:28492532
- TCIRG1: IAGP from ClinVar PMID:25741868
- DNAH11 (dynein axonemal heavy chain 11): IAGP from ClinVar; IAGP from ClinVar PMID:25741868
- RPGRIP1L: IAGP from ClinVar PMID:18414213
- DLEC1: IAGP from ClinVar; IAGP from ClinVar PMID:25741868
- LAMA5: IAGP from ClinVar; IAGP from ClinVar PMID:25741868
- CASP10: IAGP from ClinVar PMID:25741868
- PNPLA8: IAGP from ClinVar PMID:25741868
- RPGR: IAGP from ClinVar; IAGP from ClinVar PMID:24033266
- PIK3CA: IAGP from ClinVar; IEP PMID:27188433
- NUBPL: IAGP from ClinVar; IAGP from ClinVar PMID:28492532
- AAAS: IAGP from ClinVar PMID:11159947
- SLC6A9: IAGP from ClinVar; IAGP from ClinVar PMID:28492532
- DYNC1H1: IAGP from ClinVar; IAGP from ClinVar PMID:25741868
- CLN3: IAGP from ClinVar PMID:25741868
- CWF19L1: IAGP from ClinVar PMID:25741868
- DTNA: IAGP from ClinVar PMID:28492532
- MEGF8: IAGP from ClinVar; IAGP from ClinVar PMID:28492532
- ABHD12: IAGP from ClinVar; IAGP from ClinVar PMID:17576681
- PKD1L1: IAGP from ClinVar; IAGP from ClinVar PMID:25741868
- KMT2D: IAGP from ClinVar; IAGP from ClinVar PMID:28492532
- MFAP5: IAGP from ClinVar; IAGP from ClinVar PMID:25741868
- BBS5: IAGP from ClinVar; IAGP from ClinVar PMID:25741868
- TRAPPC11: IAGP from ClinVar; IAGP from ClinVar PMID:25741868
- SBDS: IAGP from ClinVar PMID:12496757
- RBFOX1: IAGP from ClinVar; IAGP from ClinVar PMID:25741868
- SLC37A4: IAGP from ClinVar PMID:22899091
- CSDE1: IAGP from ClinVar; IAGP from ClinVar PMID:28492532
- C2CD3: IAGP from ClinVar; IAGP from ClinVar PMID:25741868
- VPS45: IAGP from ClinVar; IAGP from ClinVar PMID:25741868
- COL1A1 (collagen type I alpha 1 chain): IAGP from ClinVar; IAGP from ClinVar PMID:11317364
- SPAG1: IAGP from ClinVar; IAGP from ClinVar PMID:25741868
- TAF1: IAGP from ClinVar; IAGP from ClinVar PMID:25741868
- COL9A2: IAGP from ClinVar; IAGP from ClinVar PMID:25741868
- UBR4: IAGP from ClinVar; IAGP from ClinVar PMID:25741868
- BHLHE41: IEP PMID:29890466
- IL10: treatment, IEP PMID:26603620
- DNAJB2: IAGP from ClinVar PMID:28492532
- MYH14: IAGP from ClinVar; IAGP from ClinVar PMID:24033266
- NOTCH1: IAGP from ClinVar; IAGP from ClinVar PMID:25741868
- COL13A1: IAGP from ClinVar; IAGP from ClinVar PMID:25741868
- CWC27 (CWC27 spliceosome associated cyclophilin): IAGP from ClinVar PMID:17576681
- TRPV4: IAGP from ClinVar; IAGP from ClinVar PMID:25741868
- RRAS (RAS related): IAGP from ClinVar PMID:25741868
- CNTNAP2: IAGP from ClinVar PMID:25741868
- TALDO1: IAGP from ClinVar PMID:25741868
- CBS: IAGP from ClinVar PMID:25741868
- TGFBR2: IAGP from ClinVar; IAGP from ClinVar PMID:10789724; IAGP from ClinVar PMID:12202987; 7 more
- MYO5B: IAGP from ClinVar; IAGP from ClinVar PMID:25741868
- ACAT1: IAGP from ClinVar PMID:28492532
- ATP13A2: IAGP from ClinVar; IAGP from ClinVar PMID:18414213
- NDUFV3: IAGP from ClinVar PMID:24033266
- SEC24D: IAGP from ClinVar; IAGP from ClinVar PMID:25741868
- FGF2: IEP PMID:29660336
- NUP205: IAGP from ClinVar; IAGP from ClinVar PMID:25741868
- EGLN3: IAGP from ClinVar PMID:25741868
- TRPM6: IAGP from ClinVar; IAGP from ClinVar PMID:25741868
- CFTR: IAGP from ClinVar PMID:25741868
- CEP120: IAGP from ClinVar; IAGP from ClinVar PMID:28492532
- DNAJC6: IAGP from ClinVar PMID:28492532
- RBPJ: IAGP from ClinVar; IAGP from ClinVar PMID:25741868
- COL12A1: IAGP from ClinVar PMID:25741868
- SLC38A8: IAGP from ClinVar PMID:25741868
- WFS1: IAGP from ClinVar PMID:12955714
- FMO3: IAGP from ClinVar PMID:17329912
- ALG6: IAGP from ClinVar PMID:28492532
- UQCRB: IAGP from ClinVar PMID:25741868
- TTN: IAGP from ClinVar; IAGP from ClinVar PMID:23861362; IAGP from ClinVar PMID:24033266
- ALPK3: IAGP from ClinVar PMID:24033266
- WNK4: IAGP from ClinVar PMID:25741868
- PDGFRB: IAGP from ClinVar PMID:25741868
- AMPD2: IAGP from ClinVar PMID:25741868
- ZFYVE27: IAGP from ClinVar; IAGP from ClinVar PMID:16826525
- MSH6: IAGP from ClinVar; IAGP from ClinVar PMID:25741868
- ITCH: IAGP from ClinVar; IAGP from ClinVar PMID:25741868
- AGPAT2: IAGP from ClinVar PMID:28492532
- PDHA1: IAGP from ClinVar PMID:25741868
- CD33: IAGP from ClinVar; IAGP from ClinVar PMID:25741868
- PPIB: IAGP from ClinVar PMID:25741868
- PHGDH: IAGP from ClinVar PMID:17576681; IAGP from ClinVar PMID:25741868
- SERPINA1: IAGP from ClinVar PMID:10194472
- PACS2: IAGP from ClinVar PMID:25741868
- CXCL1: ISO PMID:20232121
- COL7A1: IAGP from ClinVar; IAGP from ClinVar PMID:11000732; IAGP from ClinVar PMID:19814614; 1 more
- BRAF: IAGP from ClinVar; IAGP from ClinVar PMID:25741868
- FAT2: IAGP from ClinVar PMID:28492532
- TCF4: IAGP from ClinVar; IAGP from ClinVar PMID:17436254
- EXO1: IAGP from ClinVar PMID:28492532
- SLC3A1: IAGP from ClinVar PMID:25741868
- ACTN4 (actinin alpha 4): IAGP from ClinVar; IAGP from ClinVar PMID:25741868
- MIR155: IEP PMID:29660336
- ITGA3: IAGP from ClinVar; IAGP from ClinVar PMID:25741868
- PTPRS: IAGP from ClinVar; IAGP from ClinVar PMID:25741868
- TRIOBP (TRIO and F-actin binding protein): IAGP from ClinVar PMID:25741868; IAGP from ClinVar PMID:28492532
- COL6A2: IAGP from ClinVar; IAGP from ClinVar PMID:15689448
- ALDH7A1: IAGP from ClinVar; IAGP from ClinVar PMID:25741868
- TMC1: IAGP from ClinVar PMID:25741868
- ABCC2: IAGP from ClinVar PMID:25741868
- DNAH1: IAGP from ClinVar; IAGP from ClinVar PMID:25741868
- ATP1A3: IAGP from ClinVar PMID:25741868
- GNAL: IAGP from ClinVar PMID:25741868
- DOK7: IAGP from ClinVar PMID:25741868
- DHCR7: IAGP from ClinVar PMID:25741868
- TIA1: IAGP from ClinVar; IAGP from ClinVar PMID:25741868
- SRPK2: IAGP from ClinVar PMID:25741868
- COQ8A: IAGP from ClinVar PMID:25741868
- NDRG4: IAGP from ClinVar PMID:28492532
- TMEM67: IAGP from ClinVar; IAGP from ClinVar PMID:16199547
- KCND3: IAGP from ClinVar PMID:11310586
- ACO2 (aconitase 2): IAGP from ClinVar PMID:25741868
- JAG2: IAGP from ClinVar; IAGP from ClinVar PMID:25741868
- RPS29: IAGP from ClinVar PMID:25741868
- FBXO38: IAGP from ClinVar PMID:28492532
- KMT2B: IAGP from ClinVar; IAGP from ClinVar PMID:25741868
- LCK: IAGP from ClinVar PMID:25741868
- DNAJB11: IAGP from ClinVar; IAGP from ClinVar PMID:25741868
- PUM1: IAGP from ClinVar; IAGP from ClinVar PMID:25741868
- LCT: IAGP from ClinVar PMID:25741868
- PTGS1: IAGP from ClinVar PMID:25741868
- RTTN: IAGP from ClinVar; IAGP from ClinVar PMID:28492532
- PIGA: IAGP from ClinVar PMID:10087994
- POMT1: IAGP from ClinVar; IAGP from ClinVar PMID:18414213
- PTPRT: IAGP from ClinVar; IAGP from ClinVar PMID:25741868
- KATNB1: IAGP from ClinVar; IAGP from ClinVar PMID:25741868
- PRKRA: IAGP from ClinVar PMID:25741868
- RNASEH1: IAGP from ClinVar PMID:25741868
- DDOST: IAGP from ClinVar; IAGP from ClinVar PMID:25741868
- OTOF: IAGP from ClinVar; IAGP from ClinVar PMID:19461658; IAGP from ClinVar PMID:25741868
- SYNE1: IAGP from ClinVar; IAGP from ClinVar PMID:25401298
- BRIP1: IAGP from ClinVar; IAGP from ClinVar PMID:25741868
- SNCB: IAGP from ClinVar PMID:25741868
- KCNJ5: IAGP from ClinVar PMID:25741868
- MET: IAGP from ClinVar; IAGP from ClinVar PMID:28492532
- DNMT1: IAGP from ClinVar PMID:17576681; IAGP from ClinVar PMID:25741868
- LRP4 (LDL receptor related protein 4): IAGP from ClinVar; IAGP from ClinVar PMID:25741868
- HOMER2: IAGP from ClinVar PMID:25741868
- MEFV: IAGP from ClinVar PMID:25741868
- DHODH: IAGP from ClinVar PMID:25741868
- NEK1: IAGP from ClinVar; IAGP from ClinVar PMID:28492532
- PIK3CD: IAGP from ClinVar PMID:25741868
- PTPRO: IAGP from ClinVar PMID:25741868
- CYP1A1 (cytochrome P450 family 1 subfamily A member 1): IAGP PMID:11833070; IAGP PMID:26782562
- LDHA (lactate dehydrogenase A): IAGP from ClinVar; IAGP from ClinVar PMID:17576681
- AGRN: IAGP from ClinVar; IAGP from ClinVar PMID:25741868
- CEP63: IAGP from ClinVar; IAGP from ClinVar PMID:18414213
- WDR36: IAGP from ClinVar; IAGP from ClinVar PMID:28492532
- HSPG2: IAGP from ClinVar; IAGP from ClinVar PMID:26467025; IAGP from ClinVar PMID:28492532
- LAMA1: IAGP from ClinVar; IAGP from ClinVar PMID:25741868
- KIT: IAGP from ClinVar PMID:25741868
- RANBP2: IAGP from ClinVar; IAGP from ClinVar PMID:28492532
- MFN2: IAGP from ClinVar PMID:16043786
- COL4A2: IAGP from ClinVar; IAGP from ClinVar PMID:22209247
- GAA: IAGP from ClinVar; IAGP from ClinVar PMID:11071489
- IGSF1: IAGP from ClinVar PMID:25741868
- EIF2B2: IAGP from ClinVar PMID:25741868; IAGP from ClinVar PMID:28492532
- NPC1: IAGP from ClinVar PMID:25741868
- TTC21B (tetratricopeptide repeat domain 21B): IAGP from ClinVar; IAGP from ClinVar PMID:28492532
- PLK4: IAGP from ClinVar; IAGP from ClinVar PMID:28492532
- MPZL2: IAGP from ClinVar PMID:25741868
- COQ8B: IAGP from ClinVar; IAGP from ClinVar PMID:25741868
- PKHD1: IAGP from ClinVar PMID:12846734
- PCCB: IAGP from ClinVar; IAGP from ClinVar PMID:25741868
- FIG4: IAGP from ClinVar; IAGP from ClinVar PMID:25741868
- CDC14A: IAGP from ClinVar PMID:24033266
- EXT1: IAGP from ClinVar PMID:17576681
- TNC: IAGP from ClinVar; IAGP from ClinVar PMID:25741868
- WNK1 (WNK lysine deficient protein kinase 1): IAGP from ClinVar; IAGP from ClinVar PMID:25741868
- COL5A1: IAGP from ClinVar; IAGP from ClinVar PMID:28492532
- LAMA2: IAGP from ClinVar; IAGP from ClinVar PMID:25741868
- TP53: IAGP from ClinVar PMID:10713666; IAGP from ClinVar PMID:12826609; IAGP from ClinVar PMID:16199547; 1 more
- MATR3: IAGP from ClinVar; IAGP from ClinVar PMID:28492532
- RETREG1 (reticulophagy regulator 1): IAGP from ClinVar PMID:25741868
- TOR1AIP1 (torsin 1A interacting protein 1): IAGP from ClinVar PMID:25741868
- BRAT1: IAGP from ClinVar PMID:25741868
- MORC2: IAGP from ClinVar PMID:25741868
- ANKH: IAGP from ClinVar PMID:25741868
- BRCA2: IAGP from ClinVar PMID:25741868
- ADGRV1 (adhesion G protein-coupled receptor V1): IAGP from ClinVar; IAGP from ClinVar PMID:28492532
- DEPDC5: IAGP from ClinVar; IAGP from ClinVar PMID:25741868
- KARS1: IAGP from ClinVar; IAGP from ClinVar PMID:25741868
- GSTT1 (glutathione S-transferase theta 1): IAGP PMID:23749488
- DSE: IAGP from ClinVar PMID:25741868
- MTR: IAGP from ClinVar PMID:28492532
- IL1RN: IAGP from ClinVar PMID:25741868
- SORD: IAGP from ClinVar PMID:25741868
- ELMOD3: IAGP from ClinVar; IAGP from ClinVar PMID:25741868
- XRCC1: IAGP from ClinVar | susceptibility, IAGP PMID:24345911
- CEP290: IAGP from ClinVar; IAGP from ClinVar PMID:25741868
- IFT54: IAGP from ClinVar; IAGP from ClinVar PMID:25741868
- ABCC4: IAGP from ClinVar PMID:25741868
- PHKA2: IAGP from ClinVar PMID:17689125
- C4BPB: IAGP from ClinVar PMID:25741868
- SEMA3E: IAGP from ClinVar; IAGP from ClinVar PMID:25741868
- RUBCN: IAGP from ClinVar; IAGP from ClinVar PMID:25741868
- DNAH6: IAGP from ClinVar; IAGP from ClinVar PMID:25741868
- HMOX1: ISO PMID:20498946
- DIP2C: IAGP from ClinVar; IAGP from ClinVar PMID:25741868
- PEX1: IAGP from ClinVar PMID:25741868
- POLR3A: IAGP from ClinVar; IAGP from ClinVar PMID:25741868
- ACOT9: IAGP from ClinVar; IAGP from ClinVar PMID:25741868
- IFT172: IAGP from ClinVar; IAGP from ClinVar PMID:25741868
- EP300: IAGP from ClinVar; IAGP from ClinVar PMID:25741868; IAGP from ClinVar PMID:28492532
- MYO9B: IAGP from ClinVar; IAGP from ClinVar PMID:25741868
- SIL1 (SIL1 nucleotide exchange factor): IAGP from ClinVar PMID:25741868
- LAMB2 (laminin subunit beta 2): IAGP from ClinVar; IAGP from ClinVar PMID:20556798; IAGP from ClinVar PMID:25741868
- AKT1: IAGP from ClinVar; IEP PMID:27188433
- EIF2B3 (eukaryotic translation initiation factor 2B subunit gamma): IAGP from ClinVar PMID:25741868
- TGFB3: IAGP from ClinVar PMID:25741868
- LIG1: IAGP from ClinVar; IAGP from ClinVar PMID:24033266
- CFAP418: IAGP from ClinVar PMID:28492532
- COL6A1 (collagen type VI alpha 1 chain): IAGP from ClinVar; IAGP from ClinVar PMID:25741868
- CACNA1S: IAGP from ClinVar PMID:25741868
- SNX14: IAGP from ClinVar; IAGP from ClinVar PMID:25741868
- TNS2: IAGP from ClinVar PMID:25741868; IAGP from ClinVar PMID:28492532
- PARN: IAGP from ClinVar PMID:25741868
- CLCN5: IAGP from ClinVar PMID:25741868
- TSEN54: IAGP from ClinVar PMID:25741868
- MYD88: IEP PMID:24527027
- IL5: treatment, ISO PMID:20232121
- RPL26: IAGP from ClinVar PMID:25741868
- STIM1: IAGP from ClinVar PMID:25741868
- VPS13B: IAGP from ClinVar; IAGP from ClinVar PMID:19006247
- KIF1C: IAGP from ClinVar; IAGP from ClinVar PMID:25741868
- NFAT5: IAGP from ClinVar PMID:28492532
- LACC1: IAGP from ClinVar; IAGP from ClinVar PMID:25741868
- FLNA: IAGP from ClinVar; IAGP from ClinVar PMID:25741868
- AP5Z1: IAGP from ClinVar; IAGP from ClinVar PMID:25741868
- TNFAIP3: IAGP from ClinVar PMID:25741868 | disease progression, IAGP PMID:25354935 | severity, IAGP PMID:26598072
- MECOM: IAGP from ClinVar; IAGP from ClinVar PMID:25741868
- MYO3A: IAGP from ClinVar; IAGP from ClinVar PMID:24033266
- VPS33B: IAGP from ClinVar; IAGP from ClinVar PMID:25741868
- ATRN: IAGP from ClinVar; IAGP from ClinVar PMID:25741868
- FLNB: IAGP from ClinVar; IAGP from ClinVar PMID:25741868
- P3H1: IAGP from ClinVar PMID:25741868
- C1QC: IAGP from ClinVar PMID:25741868
- INVS: IAGP from ClinVar PMID:25741868
- CCDC88C: IAGP from ClinVar; IAGP from ClinVar PMID:18414213
- BIRC2: IAGP from ClinVar PMID:25741868
- MYH11: IAGP from ClinVar; IAGP from ClinVar PMID:25741868
- USH1C: IAGP from ClinVar; IAGP from ClinVar PMID:27460420
- ADAMTS9: IAGP from ClinVar; IAGP from ClinVar PMID:25741868; IAGP from ClinVar PMID:28492532
- TRIO: IAGP from ClinVar; IAGP from ClinVar PMID:25741868
- GSTM1: IAGP PMID:11833070; IAGP PMID:12406553; IAGP PMID:23749488; 1 more
- DGUOK: IAGP from ClinVar PMID:28492532
- MYCBP2: IAGP from ClinVar; IAGP from ClinVar PMID:25741868
- WDR35: IAGP from ClinVar; IAGP from ClinVar PMID:28492532
- LIMK1: IAGP from ClinVar; IAGP from ClinVar PMID:25741868
- NAA50: IAGP from ClinVar PMID:25741868
- MAP4: IAGP from ClinVar; IAGP from ClinVar PMID:25741868
- PREPL: IAGP from ClinVar; IAGP from ClinVar PMID:25741868
- LSS: IAGP from ClinVar; IAGP from ClinVar PMID:17576681; IAGP from ClinVar PMID:25741868
- CP: IAGP from ClinVar PMID:28492532
- USP18: IAGP from ClinVar PMID:25741868
- CLTCL1: IAGP from ClinVar; IAGP from ClinVar PMID:22511880
- ANO5 (anoctamin 5): IAGP from ClinVar PMID:25741868
- RELN: IAGP from ClinVar; IAGP from ClinVar PMID:28492532
- MIR21: IEP PMID:22638884; IEP PMID:27188433
- GPT2: IAGP from ClinVar; IAGP from ClinVar PMID:25741868
- NLRP1: IAGP from ClinVar PMID:25741868
- PHYH: IAGP from ClinVar PMID:14974078; IAGP from ClinVar PMID:17576681
- PC: IAGP from ClinVar; IAGP from ClinVar PMID:25741868
- IFIH1: IAGP from ClinVar PMID:25741868
- SCN1A (sodium voltage-gated channel alpha subunit 1): IAGP from ClinVar PMID:25741868
- LOXHD1: IAGP from ClinVar; IAGP from ClinVar PMID:24033266
- SPTAN1 (spectrin alpha, non-erythrocytic 1): IAGP from ClinVar PMID:25741868; IAGP from ClinVar PMID:28492532
- GLDC: IAGP from ClinVar; IAGP from ClinVar PMID:25741868
- ACTG1: IAGP from ClinVar PMID:24033266
- MYBPC3: IAGP from ClinVar PMID:21239446
- LRBA: IAGP from ClinVar; IAGP from ClinVar PMID:25741868; IAGP from ClinVar PMID:28492532
